GO term: delta7-sterol 5(6)-desaturase activity
Species: Xenopus laevis
Database: Gene Ontology annotations
Description: Catalysis of the reaction: a Delta(7)-sterol + 2 Fe(II)-[cytochrome b5] + O2 + 2 H+ = a Delta(5),Delta(7)-sterol + 2 Fe(III)-[cytochrome b5] + 2 H2O.
Identifier: GO:0050046
Synonyms: lathosterol oxidase activity
Parent terms: is a sterol desaturase activity
Aspect: molecular function
Evidence codes: IEA electronic annotation

Genes annotated directly (1):
- sc5d.L (sterol-C5-desaturase L homeolog): enables, IEA
